# regulation of RNA biosynthetic process

Organism: Homo sapiens
Source: Harmonizome dataset GO Biological Process Annotations 2023
Set type: biological process
Association: gene-biological process associations from curated gene annotations
Measurement: association by literature curation

Any process that modulates the frequency, rate or extent of RNA biosynthetic process. (Gene Ontology, GO_2001141)

Genes (9):
- ACTN4 (actinin alpha 4)
- CXCL8 (C-X-C motif chemokine ligand 8)
- FCN3 (ficolin 3)
- IL1B (interleukin 1 beta)
- MED1 (mediator complex subunit 1)
- MITF (melanocyte inducing transcription factor)
- NMD3 (NMD3 ribosome export adaptor)
- RALY (RALY heterogeneous nuclear ribonucleoprotein)
- TNFRSF1B (TNF receptor superfamily member 1B)

Link: http://amigo.geneontology.org/amigo/term/GO_2001141
